Organism: Mus musculus
Source: Enrichr library MGI Mammalian Phenotype Level 4 2024
Set type: genes associated with a phenotype
Resource: http://www.informatics.jax.org/

Genes (12):
Upf3b Fgf2 Meis1 Cacna1g Vamp2 Sik3 Fos Npy2r Clock Npas2 Cacna1b Prnp

Set: Abnormal Sleep Duration MP:0021198
